GO term: cell-cell recognition
Species: Dictyostelium discoideum
Database: Gene Ontology annotations
Description: Cell recognition between cells. May involve the formation of specialized cell junctions.
Identifier: GO:0009988
Parent terms: is a cell recognition
Child terms with annotated genes: cell-cell self recognition (2)
Aspect: biological process
Evidence codes: IMP mutant phenotype

Genes annotated directly (2):
- tgrB1 (IPT/TIG domain-containing protein): involved in, IMP PMID:19285397
- tgrC1 (IPT/TIG domain-containing protein): involved in, IMP PMID:19285397
